interleukin-15 receptor binding
Canis lupus familiaris, Gene Ontology annotations

Binding to an interleukin-15 receptor.

Identifier: GO:0016170
Parent terms: is a cytokine receptor binding
Aspect: molecular function
Evidence codes: IEA electronic annotation

Genes annotated directly (1):
- SYK (spleen associated tyrosine kinase): enables, IEA
